Gene list: TUHR10TKB
Species: Homo sapiens
Database: Harmonizome dataset DepMap CRISPR Gene Dependency
Description: Renal Clear Cell Carcinoma cell line (Cancer Dependency Map)
Link: https://depmap.org/portal/cell_line/ACH-000459
Set type: cell line
Association: gene-cell line associations by sensitivity of cell line to gene knockdown
Measurement: relative cell proliferation

Genes (335):
DEFB116 TRPC7 KALRN OR14J1 OR13A1 ZMYND12 ZAP70 GDF9 LOXHD1 DIRAS3 IL9 DRD5 OR10W1 SCN8A FRZB IGF1 ASTL ATP7B ZNFX1 CHI3L2 NME9 MSTN PPP1R17 RNASE12 CAMKV
IL1RN PIRT ADAM30 OTOG ACP7 OR5J2 NXPH1 JAKMIP1 IL1B SPMIP9 WDR93 CHIT1 FAM13C ADH7 HSD17B3 LRP2 ZBTB8B PDE7B DISP3 HIVEP3 FFAR2 SYT16 GNGT1 SLC22A6 CRLF1
DKK4 RSPH1 SLC1A6 SLC1A7 DIPK1C PTGFR TEKTL1 EDDM3A PCDHGA12 MARCO NXPH2 EVX2 COL12A1 PATE1 AVPR1B FBXO7 DGKG BPIFA3 ITGAL SSMEM1 OR10G3 SLC30A8 PODN C1orf210 SLC26A4
DNAJB8 PKIB IL12RB2 SEPTIN14 GPX5 MRC1 PPP1R14D DNAH6 OSBPL6 GBP2 ADAM19 SP9 TMEM200A KIF21B NCOA5 LCE6A PRM2 C7orf57 DNTT MCHR2 UGT3A1 C8A PHAF1 DEFB115 OR52N1
DSPP DLGAP3 ATP7A USP26 TYR CTNNA2 CLDN17 MROH7 ATXN3L MRAP2 ZNRF4 WIPF3 SIRPB2 EPS8L3 DEFB124 IL36B BPIFB2 CNGA3 ADCY2 PDE9A CRHBP NYNRIN DAB1 GBP6 CRISP3
ZNF638 ADAD1 CYP26B1 FAM184B TAS2R39 DNAJC18 SRL GOLM1 ACOT11 RXFP3 ADAMTS13 MCC ANKRD62 BRDT SPINK14 RABL2A PRF1 PDYN PI3 ADRA2B STEAP4 OTC GJB7 ARSF C5AR1
REG1B LDLRAD1 ACSL6 TAS2R16 ANKS4B QRFPR ADIPOQ SGCG MUC22 KIAA1755 PNLIPRP1 BEND2 GK2 SLC4A5 HHLA2 NGF OR5AN1 RAPGEF5 FADD ITK ATP6V1E2 MUCL3 CD101 HTRA3 FCRL4
CST9 DHRS2 AIRE GRIK3 CEACAM6 SYNDIG1 RGS7BP STXBP6 CRP DEFB131A COL5A2 NRBF2 PRSS54 STK31 PDE1A CLEC2L CTH BCAS3 SP140 ARG1 CHRM2 FGB PRSS58 DCLK1 COL19A1
SLC26A9 SPINK4 TMEM182 GPR155 CNDP1 KRT78 SCGB2A1 IFNB1 BPIFB4 CR2 GIMAP5 EPHB3 ICA1 GGA3 RNASE9 HEPACAM2 GPRC6A RGSL1 ZBTB7C TET3 MT1G ZNF362 RNF31 LYPD6 CDHR2
SLC12A1 CD53 ZNF454 DNAI3 LZTS3 CGA CALCRL RHAG RANBP17 OR5B3 FNDC5 SERPINA11 RIPPLY1 RLN3 SMPDL3B RAET1E OR7C1 CYTIP GNLY MAP2K7 TIE1 DEFB121 CLEC5A RASL10A ANOS1
C1orf94 UNC13A RGS1 SIRPB1 HDC CALB1 CACNG2 FKBP8 SYT9 GLT1D1 PCDHGA7 IL22 BMP15 TAFA3 NLRP14 PDZD9 PAX1 SYT6 KRTAP17-1 TECTA CHRDL1 ZG16 CNGA1 SDR9C7 KLHL41
KLRG1 TNS3 OR6C4 OR10J5 PPP2R2B KCNMB1 GIMAP2 MINAR2 GIMAP7 ASGR2 CCNB1IP1 BANF2 S100A8 HDHD3 UXS1 VWC2 TRIM63 CAPZA3 DCX GIMAP4 WFDC11 HFM1 MTCL1 KCNMB3 CD226
UNC45B MYBPHL CYP4F22 MUSK ALDH1A2 DENND2C CABP5 NSG2 PCSK2 PTTG2 CTNNA3 COL21A1 RNASE1 KEL EVA1A CXCL9 RFX6 CCT8L2 TUBB2B SMIM21 SLC6A9 KANK4 FAM171B NPAS3 OXGR1
BMX CCDC15 NAPEPLD LINGO4 MBD5 KRT15 SLC22A15 BRINP1 OR52N4 STK32A
